# Reduced response to gonadotropin-releasing hormone stimulation test

Organism: Homo sapiens
Source: Human Phenotype Ontology gene annotations

Failure of the gonadotropin-releasing hormone (GnRH) stimulation test to induce an appropriate increased in luteinizing hormone (LH), follicle-stimulating hormone (FSH) levels.

Genes with this phenotype in their diseases (3):
- FEZF1 (FEZ family zinc finger 1): hypogonadotropic hypogonadism 22 with or without anosmia (OMIM:616030, 1/1)
- NHLH2 (nescient helix-loop-helix 2): hypogonadotropic hypogonadism 27 without anosmia (OMIM:619755, 1/1)
- OTX2 (orthodenticle homeobox 2): syndromic microphthalmia type 5 (OMIM:610125, 3/3)

Identifier: HP:0020159
Synonyms: Reduce response to GnRH stimulation test
Parent terms: is a Abnormal response to gonadotropin-releasing hormone stimulation test
